GO term: erythrocyte aggregation
Species: Danio rerio
Database: Gene Ontology annotations
Description: The adhesion of one erythrocyte to one or more other erythrocytes via adhesion molecules.
Identifier: GO:0034117
Synonyms: RBC aggregation; red blood cell aggregation
Parent terms: is a homotypic cell-cell adhesion
Aspect: biological process
Evidence codes: IMP mutant phenotype

Genes annotated directly (1):
- smarca5 (SNF2 related chromatin remodeling ATPase 5): acts upstream of or within, IMP PMID:34698638
